Cratogeomys fumosus: curated Gene Ontology annotations
Source: UniProt-GOA
Evidence codes: ISS sequence or structural similarity

mitochondrial inner membrane (cellular component, GO:0005743)
- MT-CYB (Cytochrome b): located in, ISS
- MT-CO1 (Cytochrome c oxidase subunit 1): located in, ISS

respiratory chain complex IV (cellular component, GO:0045277)
- MT-CO1: part of, ISS

cytochrome-c oxidase activity (molecular function, GO:0004129)
- MT-CO1: enables, ISS; contributes to, ISS
